histone H3K36 methyltransferase activity
Candidozyma auris, Gene Ontology annotations

Catalysis of the reaction: S-adenosyl-L-methionine + histone H3 L-lysine (position 36) = S-adenosyl-L-homocysteine + histone H3 N6-methyl-L-lysine (position 36). This reaction is the addition of a methyl group to the lysine residue at position 36 of the histone H3 protein.

Identifier: GO:0046975
Synonyms: histone H3K36 methylase activity; histone lysine N-methyltransferase activity (H3-K36 specific); histone methylase activity (H3-K36 specific); histone methyltransferase activity (H3-K36 specific); histone-H3K36 methyltransferase activity
Parent terms: is a protein-lysine N-methyltransferase activity; is a histone H3 methyltransferase activity
Aspect: molecular function
Evidence codes: IMP mutant phenotype

Genes annotated directly (1):
- SET2 (histone methyltransferase SET2): enables, IMP PMID:40394068
